Cell type: Pathogenic T peripheral helper cell, Salivary gland
Species: Homo sapiens
Database: CellMarker 2.0
Papers: Unique expansion of IL-21+ Tfh and Tph cells under control of ICOS identifies Sjögren's syndrome with ectopic germinal centres and MALT lymphoma. Annals of the rheumatic diseases 2020 (PMID 32963045)
Tissue: Salivary gland
Condition: normal

Marker genes (3):
- CD4 (CD4 molecule): experiment (PMID 32963045)
- PDCD1 (programmed cell death 1): reported as PD-1; experiment (PMID 32963045)
- ICOS (inducible T cell costimulator): experiment (PMID 32963045)
